Organism: Rattus norvegicus
Source: Gene Ontology annotations
Aspect: cellular component
Evidence codes: IBA biological aspect of ancestor; IDA direct assay; IEA electronic annotation; IMP mutant phenotype; ISO sequence orthology; ISS sequence or structural similarity

Genes annotated directly (502):
- Abl1: located in, IDA PMID:24412932; IDA (part of hippocampal neuron) PMID:24658113
- Acan: located in, IDA PMID:22306080
- Ache: located in, IDA PMID:1133098
- Acsl4: located in, IDA PMID:19166906
- Acvrl1: located in, IDA PMID:15781474
- Ada: located in, IDA PMID:2253038; IDA PMID:3746429
- Adam10: located in, IDA PMID:25429624
- Adcy10: located in, IDA PMID:16964251
- Adcy3: located in, IDA PMID:30366013
- Adnp: located in, IDA PMID:19130308
- Adora1: located in, IDA PMID:15044554
- Adora2a: located in, IDA PMID:16644907
- Adra2a: located in, IDA PMID:12379250
- Adra2c: located in, IDA PMID:12379250
- Ager: located in, IDA PMID:7592757
- Agrp: located in, IDA PMID:20736052
- Akap12: located in, IDA PMID:11814414
- Akap5 (A-kinase anchoring protein 5): located in, IDA PMID:16510716
- Akap9: located in, IDA PMID:10618500
- Als2: located in, IDA PMID:15033976; IDA PMID:16802292
- Amfr: located in, IDA PMID:10820431
- Amigo1: located in, IDA PMID:12629050; IEA
- Anxa3: located in, IDA PMID:8725344
- Anxa5: located in, IDA PMID:8725344
- Apbb1: located in, IDA PMID:22429478
- Apc: located in, IDA PMID:17507554; IDA PMID:8638125
- Apod: located in, IDA PMID:10218791
- Apoe: located in, IDA PMID:8875469
- Arg1: located in, IDA PMID:16914676
- Asl: located in, IDA PMID:12445581
- Ass1: located in, IDA PMID:12445581
- Atp2b2: located in, IDA PMID:16554037; ISO
- Bace1: located in, IDA PMID:26552445
- Baiap2: located in, IDA PMID:15758177
- Bdnf: located in, IDA PMID:8726105
- Begain: located in, IDA PMID:9756850
- Bmpr1a: located in, IDA PMID:21185359
- Bmpr1b: located in, IDA PMID:21185359
- Bmpr2: located in, IDA PMID:21185359
- Brinp2: is active in, IBA | located in, IDA PMID:15193423
- Brinp3: is active in, IBA | located in, IDA PMID:15193423
- Brs3: located in, IDA PMID:12890504
- Bsn (bassoon (presynaptic cytomatrix protein)): located in, IDA PMID:16373352
- Cabp1: located in, IDA PMID:15140941; IDA PMID:17224447
- Cacna1a: is active in, IBA | located in, IDA (part of Purkinje cell) PMID:10964945; ISO
- Cacna1b: is active in, IBA | located in, IDA PMID:11353727; ISO
- Cacna1c: located in, IDA PMID:15140941; IDA PMID:17224447; ISO
- Cacna1f: located in, IDA PMID:11526344
- Cacna1g: located in, IDA PMID:17100846
- Cacng7: located in, IDA PMID:21610096
- Cad: located in, IDA PMID:1673139
- Calca: located in, IDA PMID:11836000; ISO
- Calcr: located in, IDA PMID:15571671
- Cald1: located in, IDA PMID:7493632
- Camk2a: located in, IDA PMID:7820660
- Camk2n1: located in, IDA PMID:11182241
- Canx: located in, IDA PMID:1331857
- Capn2 (calpain 2): located in, IDA PMID:12404510
- Capzb: located in, IDA PMID:15845376
- Cartpt: is active in, IBA | located in, IDA PMID:16971488
- Cask: located in, IDA PMID:9660869
- Casp3: located in, IDA PMID:25898930
- Casp4: located in, IDA PMID:19401709
- Casp6: located in, IDA PMID:25898930
- Casr: located in, IDA PMID:22517767
- Cck: located in, IDA PMID:12927199
- Ccl2: located in, IDA PMID:15978006
- Ccn3: located in, IDA PMID:19286457
- Ccng1: located in, IDA PMID:9658283
- Ccr1: located in, IDA PMID:15764707
- Ccr2: located in, IDA PMID:15978006
- Ccr4: located in, IDA PMID:11438578
- Cd200: is active in, IBA | located in, IDA (part of cerebellar neuron) PMID:6147390; ISO
- Cd40: located in, IDA PMID:25972624
- Cdk5 (cyclin-dependent kinase 5): located in, IDA PMID:8846918
- Cdk5r1 (cyclin-dependent kinase 5 regulatory subunit 1): located in, IDA PMID:12832520; IDA PMID:8846918
- Cfl1: located in, IDA PMID:24515839
- Cftr: located in, IDA PMID:7529593
- Chrm2: located in, IDA PMID:8182478
- Chrm4: located in, IDA PMID:12048193
- Chrna3: located in, IDA PMID:11297818
- Chrna4 (cholinergic receptor nicotinic alpha 4 subunit): located in, IDA PMID:11297818
- Chrna5: located in, IDA PMID:11297818
- Chrna7: is active in, IBA | located in, IDA PMID:11297818; IDA PMID:12645078; IDA PMID:15179037
- Cib1: is active in, IBA | located in, IDA PMID:10523297; ISS; ISO
- Cit: located in, IDA PMID:14595335
- Ckb: located in, IDA PMID:7517967
- Cnga3: located in, IDA PMID:18434027
- Cnksr2: located in, IDA PMID:10207009
- Cnn3: located in, IDA PMID:7493632
- Cnnm4: located in, IDA PMID:15840172
- Cnr2: located in, IDA PMID:18991891
- Cntf: is active in, IBA | located in, IDA PMID:12849744
- Cntnap2: is active in, ISO | located in, IDA PMID:10624965
- Cpe: located in, IDA PMID:17543468
- Cpeb1: located in, IDA PMID:19864575
- Cplx1: located in, IDA PMID:7553862
- Cplx2: located in, IDA PMID:7553862
- Crcp: located in, IDA PMID:24719311
- Crh: is active in, IBA | located in, IDA PMID:20801165; IEA; ISO
- Crhr1: located in, IDA PMID:12911751
- Crhr2: located in, IDA PMID:21277852; IDA PMID:21481539
- Cript: located in, IDA PMID:9581762
- Crtc1: located in, IDA PMID:22770221
- Csnk1e: located in, IDA PMID:21698236
- Cst3: located in, IDA PMID:14738488
- Cx3cl1 (C-X3-C motif chemokine ligand 1): located in, IDA (part of cerebral cortex neuron) PMID:12059974; IDA (part of dorsal root ganglion) PMID:15341587; ISO
- Cyba (cytochrome b-245 alpha chain): located in, IDA PMID:17027166
- Cybb: located in, IDA PMID:17027166
- Cyfip1: located in, IDA PMID:16260607
- Cyp17a1: located in, IDA PMID:15934942; ISO
- Cyp19a1: located in, IDA PMID:19565659
- Dab1: located in, IDA PMID:14961563
- Dbh: located in, IDA PMID:18440151
- Dbn1 (drebrin 1): located in, IDA PMID:18304746
- Dcx: located in, IDA PMID:19726658
- Ddc: located in, IDA PMID:19589383
- Dgki: located in, IDA PMID:21119615
- Dhodh (dihydroorotate dehydrogenase): located in, IDA PMID:20544541
- Dixdc1: located in, IDA PMID:19339625
- Dlg1: located in, IDA PMID:8638125
- Dlg2: located in, IDA PMID:8755482
- Dlg3: located in, IDA PMID:12738960
- Dlgap3: located in, IDA PMID:9115257
- Dlgap4: located in, IDA PMID:9115257
- Dmd: located in, IDA PMID:10359335; IDA PMID:11368101
- Dnajb1: located in, IDA PMID:9878698
- Dock4: located in, IDA PMID:23536706
- Dpp6: located in, IDA PMID:12575952
- Dpysl2: located in, IDA PMID:19457111; ISO
- Drd1: located in, IDA PMID:17576511
- Drd4 (dopamine receptor D4): located in, IDA PMID:10898094
- Drd5: located in, IDA PMID:21749912
- Dscam (DS cell adhesion molecule): is active in, IBA | located in, ISS; ISO
- Dtnbp1: located in, IDA PMID:20531346
- Dvl1: located in, IDA PMID:15608632
- Dync1h1: located in, IDA PMID:1387878
- Dynlt1: located in, IDA PMID:15992542
- Eef1a2: located in, IDA PMID:12048193
- Eif4a3: located in, IDA PMID:17632064
- Eif4b: located in, IDA PMID:25332164
- Eif5a: located in, IDA PMID:18606156
- Elavl4: located in, IDA PMID:12859688; IDA PMID:15519747
- Elk1: located in, IDA PMID:16549787
- Enc1: located in, IDA PMID:9566959
- Enpp1: located in, IDA PMID:17046728
- Entpd1: located in, IDA PMID:15183524
- Epha7: located in, IDA PMID:10792438
- Ephb2: located in, IDA PMID:15965473; IEA; ISO
- Erbb2: located in, IDA PMID:16859650
- Erbb3: located in, IDA PMID:16859650
- Erbb4: located in, IDA PMID:16859650; IDA PMID:19793984
- Erc2: located in, IDA PMID:12163476
- Esr2: located in, IDA PMID:23701910
- Exoc4: located in, IDA PMID:12738960
- Fas: located in, IDA PMID:15038834
- Fez1: located in, IDA PMID:17173861
- Fkbp4: located in, IDA PMID:20796173
- Flna: located in, IDA PMID:22434607
- Flnb: located in, IDA PMID:12393796
- Fmr1: located in, IDA PMID:15028757
- Fubp3: located in, IDA PMID:23121659
- Fus: located in, IDA PMID:15843054
- Gabbr1: located in, IDA PMID:17241134
- Gabrd (gamma-aminobutyric acid type A receptor subunit delta): located in, ISO | part of, IEA
- Gad1: located in, IDA PMID:20659561
- Gad2: located in, IDA PMID:20659561
- Gdi1: located in, IDA PMID:9620768
- Gfra1: located in, IDA PMID:16841166
- Ghr: located in, IDA PMID:17258692
- Gip: located in, IDA PMID:19170165
- Gjc2: located in, IDA PMID:16203097
- Glrx (glutaredoxin): located in, IDA PMID:20620191
- Glrx2: located in, IDA PMID:20620191
- Glrx5: located in, IDA PMID:20620191
- Gnas: located in, IDA PMID:18539096
- Gnat1: located in, IDA PMID:11931744
- Golga2: located in, IDA PMID:16421253
- Gpc1: located in, IDA PMID:8207484
- Gper1: located in, IDA PMID:19095043
- Gpm6a: is active in, IBA | located in, IDA PMID:21426347
- Gria1: is active in, ISO | located in, IDA PMID:11100149; IDA PMID:12077196; IDA (part of hippocampal neuron) PMID:20032460; IDA PMID:20802490; 3 more
- Gria2: located in, IDA PMID:10414981; IDA (part of pyramidal neuron; part of CA1 stratum oriens; part of GABAergic interneuron; part of CA1 field of hippocampus) PMID:10701825; IDA PMID:11100149; IDA PMID:12077196; 4 more
- Gria3: located in, IDA PMID:12077196; IEA
- Gria4 (glutamate ionotropic receptor AMPA type subunit 4): located in, IDA PMID:11036266; IDA PMID:15844209; IDA (part of hippocampal neuron) PMID:20032460; IEA; 1 more
- Grik1: located in, IDA PMID:15844209
- Grik4: located in, IEA
- Grik5: located in, IDA PMID:18096442; IEA
- Grin1: located in, IDA PMID:10618500; ISO
- Grin2b: located in, IDA PMID:22442066
- Grip1: located in, IDA PMID:1041498; IDA PMID:11978826; IDA PMID:15912503; IDA PMID:17207582; 1 more
- Grip2: located in, IDA PMID:11978826
- Gripap1: located in, IDA PMID:10896157
- Grk2 (G protein-coupled receptor kinase 2): located in, IDA PMID:1403099
- Grk3: located in, IDA PMID:1403099
- Grk4: located in, IDA PMID:11099476
- Grm1: located in, IDA PMID:15829628
- Grm5: located in, IDA PMID:15829628
- Grm7: located in, IDA PMID:8929965; IDA PMID:9300765
- Grm8: located in, IDA PMID:12443992
- Hcn1: located in, IDA PMID:24451387
- Hcn2: located in, IDA PMID:18478257
- Hcn3: located in, IDA PMID:14991560
- Hcn4: located in, IDA PMID:14991560
- Hdc: located in, IDA PMID:2458167
- Hnrnpa2b1: located in, IDA PMID:12415010
- Homer1: located in, IDA PMID:15691715; IDA PMID:16554037; IDA PMID:9069287
- Homer2: located in, IDA PMID:15944415
- Hsp90aa1: is active in, IBA | located in, IDA PMID:20796173; IEA; ISO
- Hspa5 (heat shock protein family A (Hsp70) member 5): located in, IDA PMID:26088419
- Hspa8 (heat shock protein family A (Hsp70) member 8): located in, IDA PMID:19457116; IDA PMID:9878698
- Htr1a (5-hydroxytryptamine receptor 1A): located in, IDA PMID:18622042
- Htr2a: located in, IDA PMID:23390419
- Htr2b: located in, IDA PMID:9015317
- Htr3a: located in, IDA PMID:17650111
- Htr3b: located in, IDA PMID:17650111
- Htr7: located in, IDA PMID:16082681
- Htt: located in, IDA PMID:22355657
- Igf1: located in, IDA PMID:21037532
- Igf1r: located in, IDA PMID:19862643
- Igf2bp1: located in, IDA PMID:12716932
- Ilk: located in, IDA PMID:17490631
- Impa1: located in, IDA PMID:20118926
- Inha: located in, IDA PMID:10201810
- Insr: located in, IDA PMID:12021765; IDA PMID:18479783
- Ireb2: located in, IDA PMID:12111837
- Itga4: located in, IDA PMID:12486170
- Itpr1: located in, IDA PMID:17471556
- Itpr3: located in, IDA PMID:17091480
- Itsn1 (intersectin 1): located in, IDA PMID:12548702
- Kalrn: located in, IDA PMID:10777487
- Katna1: located in, IDA PMID:15944385
- Katnb1: located in, IDA PMID:15944385
- Kcna1: is active in, IBA | located in, IDA PMID:10896669; IDA PMID:19166515; ISO
- Kcnab1: located in, IDA PMID:8756417
- Kcnb1: located in, IDA PMID:8463836
- Kcnb2: is active in, IBA | located in, IDA PMID:8463836
- Kcnc1: located in, IDA PMID:11494252
- Kcnc2: located in, IDA PMID:16413129
- Kcnc4: located in, IDA PMID:15207333; IDA PMID:22473424
- Kcnd1: is active in, IBA | located in, IDA PMID:20849929
- Kcnd2: is active in, IBA | located in, IDA PMID:15736227; IDA PMID:20849929; ISO
- Kcnd3: is active in, IBA | located in, IDA PMID:15738276; IDA PMID:20849929
- Kcnh1: located in, IDA PMID:24495567
- Kcnip1: located in, IDA PMID:15736227; IDA PMID:20849929
- Kcnip4: located in, IDA PMID:15356203
- Kcnj11: located in, IDA PMID:20102598
- Kcnj12 (potassium inwardly-rectifying channel, subfamily J, member 12): located in, IDA PMID:12591157
- Kcnj14: located in, IDA PMID:12591157
- Kcnj2: located in, IDA PMID:12591157
- Kcnj4: located in, IDA PMID:12591157
- Kcnk2: located in, IDA PMID:19571146
- Kcnma1: located in, IDA PMID:16045448
- Kcnmb1 (potassium calcium-activated channel subfamily M regulatory beta subunit 1): located in, IDA PMID:20443052
- Kcnn1: is active in, IBA | located in, IDA PMID:15680700
- Kcnn2: is active in, IBA | located in, IDA PMID:15680700
- Kcnn3 (potassium calcium-activated channel subfamily N member 3): is active in, IBA | located in, IDA PMID:15680700
- Kcnn4: is active in, IBA | located in, IDA PMID:15680700
- Kcnq3: located in, IDA PMID:12832524
- Kdr: located in, IDA PMID:11934468
- Khsrp: located in, IDA PMID:12358751
- Kif1a: located in, IDA PMID:19338388; ISO
- Kif3a: located in, IDA PMID:9487132
- Kif3c: located in, IDA PMID:17881655; IDA PMID:9487132
- Kiss1: located in, IDA PMID:15976058
- Klc1: located in, IDA PMID:15935053
- Klhl17: located in, IDA PMID:12063253
- L1cam (L1 cell adhesion molecule): is active in, IBA | located in, IDA PMID:18299352; ISO
- Lamp1: located in, IDA PMID:20410104
- Lmtk2: located in, IDA PMID:12832520
- Lnpep (leucyl and cystinyl aminopeptidase): located in, IDA PMID:15906313
- Lpar1: located in, IDA PMID:11948806
- Lrp1: located in, IDA PMID:9046007
- Lrp4 (LDL receptor related protein 4): located in, IDA PMID:16819975
- Lrp6: located in, IDA PMID:20404321
- Lrp8: located in, IDA PMID:10867025
- Lrrc15: located in, IDA PMID:15829628
- Lrrk2: located in, IDA PMID:18445495; IEA; ISO
- Lsm1: located in, IDA PMID:19188494
- Ltbp1: located in, IDA PMID:11720783
- Magohb: located in, IDA PMID:15970630
- Maob: located in, IDA PMID:12379239
- Map1a: is active in, IBA | located in, IDA (part of spinal cord mantle layer; existence overlaps spinal cord development) PMID:9627185; IEA; ISO
- Map1b: is active in, IBA | located in, IDA (part of CA4 field of hippocampus; part of hippocampal pyramidal neuron; part of CA1 field of hippocampus; part of hippocampal pyramidal neuron; part of CA2 field of hippocampus) PMID:10640627; IDA PMID:7908909; IEA; ISO
- Map1lc3b: located in, IDA PMID:7908909
- Map2: located in, IDA PMID:21401443; IDA (part of hippocampal neuron; part of sensory neuron of dorsal root ganglion) PMID:28426968; IDA (part of Purkinje cell; part of cerebellum) PMID:3835499; ISO
- Mapt: located in, IDA PMID:28785724; ISO
- Mast1: is active in, IBA | located in, ISS; ISO
- Met: located in, IDA PMID:16861928
- Mir96: located in, IDA PMID:19699278
- Mlnr: located in, IDA PMID:17760865
- Mob4: located in, IDA PMID:11251078
- Mpl: located in, IDA PMID:15642952
- mt-Nd1: located in, IDA PMID:10854284
- Mtnr1a: located in, IDA PMID:10465462
- Mtor: located in, IDA PMID:15525761
- Mylk2: located in, IDA PMID:16515842
- Myo1a: located in, IDA PMID:8635202
- Myo1d: located in, IDA (part of pyramidal neuron; part of dorsal plus ventral thalamus) PMID:8034741; ISO
- Myo5a: located in, IDA PMID:11977091; IDA PMID:14568019; IDA PMID:16166155; IEA; 1 more
- Myo5b: located in, IDA PMID:16338934
- Naip6: located in, IDA PMID:9183692
- Nap1l4 (nucleosome assembly protein 1-like 4): located in, IDA PMID:24893663
- Napb: located in, IDA PMID:11718992
- Ncam1: located in, IDA PMID:16216431; ISO
- Ncdn: located in, IDA PMID:10521593
- Ncf1 (neutrophil cytosolic factor 1): located in, IDA PMID:15804439; IDA PMID:17027166
- Ndufs7: located in, IDA PMID:22535952
- Nefh: located in, IDA PMID:27457532
- Negr1: located in, IDA PMID:10075727; IDA PMID:12617969
- Neo1: located in, IDA PMID:20457227
- Nlgn3: located in, IDA PMID:17897391
- Nlrp1a: located in, IDA PMID:19401709
- Nmnat3: located in, IDA PMID:24136224
- Nqo1: located in, IDA PMID:14991562
- Nr1d1: located in, IDA PMID:21874017
- Nrg1: located in, IDA PMID:16859650
- Nrgn (neurogranin): located in, IDA PMID:8783271
- Nrp1: located in, IDA PMID:9288754
- Nrxn1: located in, ISS (part of hippocampal pyramidal neuron); ISO
- Ntrk1: located in, IDA PMID:18395621
- Ntrk2: located in, IDA PMID:17079678
- Nts: located in, IDA PMID:7962697
- Ntsr1: located in, IDA PMID:9763490
- Numa1: located in, IDA PMID:10659681
- Ogt: located in, IDA PMID:22928023
- Omp: is active in, IBA | located in, IDA PMID:32603211; IDA PMID:3753006; ISO
- Opcml: located in, IDA PMID:12617969
- Oprk1: located in, IDA PMID:17120286
- Optn: located in, IDA PMID:28761318
- P2rx2: located in, IDA PMID:10974431; IDA PMID:11160443; IDA (part of CA1 field of hippocampus; part of CA2 field of hippocampus) PMID:12849743
- P2rx3: located in, IDA PMID:9721930
- P2rx4: located in, IDA PMID:11160443; IDA PMID:15476696
- P2rx6: located in, IDA PMID:11160443; IEA; ISO
- Pafah1b1: located in, IDA PMID:11056530
- Palld: located in, IDA PMID:12932445
- Pam: located in, IDA PMID:20202202
- Pard3: located in, IDA PMID:15090620
- Pard6a: located in, IDA PMID:15090620
- Pawr: located in, IDA PMID:10349840
- Pclo: located in, IDA PMID:11182086; IDA PMID:16373352
- Pcsk1: located in, IDA PMID:10906712; IDA PMID:17543468
- Pcsk2: located in, IDA PMID:17543468
- Pdcd6ip: located in, IDA PMID:14751282
- Pde10a: located in, IDA PMID:12967715
- Pde1a: located in, IDA PMID:16881052
- Pde1b: is active in, IBA | located in, IDA PMID:15305867
- Pde1c: is active in, IBA | located in, IDA PMID:16881052
- Pdgfb: located in, IDA PMID:7922556
- Pdyn: is active in, IBA | located in, IDA PMID:16924480
- Pebp1: located in, IDA PMID:10622376
- Penk: is active in, IBA | located in, IDA PMID:2695900
- Pgam1 (phosphoglycerate mutase 1): located in, IDA PMID:1314249
- Pgrmc1: located in, IDA (part of hippocampal neuron; part of cerebral cortex neuron) PMID:25390692
- Phax: located in, IDA PMID:8015392
- Pi4k2a: located in, IDA PMID:21998198; ISS; ISO
- Picalm: located in, IDA PMID:18842885; ISS; ISO
- Plk3: located in, IDA PMID:10523297
- Plxdc1 (plexin domain containing 1): located in, IDA PMID:15893603
- Pnmt: located in, IDA PMID:15869485
- Pomc: located in, IDA PMID:17156199
- Ppargc1a: located in, IDA PMID:17335037
- Ppp1ca: located in, IDA PMID:12065664
- Ppp1r9a: located in, IDA PMID:9362513
- Ppp1r9b: located in, IDA PMID:10620493
- Ppp5c: located in, IDA PMID:12786973
- Ppt1: located in, IDA PMID:12270687; ISO
- Prkaa1: located in, IMP (part of hippocampal neuron) PMID:25788287; IEA; ISO
- Prkaa2: located in, IMP (part of hippocampal neuron) PMID:25788287; IEA; ISO
- Prkar2b: located in, IDA PMID:10618500
- Prkn: located in, IDA PMID:12472897; IDA PMID:28761318
- Prph: located in, IDA PMID:8616889
- Ptbp2: located in, IDA PMID:12038983
- Ptger3: located in, IDA PMID:15292051; IDA PMID:20336467
- Ptger4: located in, IDA PMID:15292051
- Ptges3: located in, IDA PMID:20796173
- Ptk2b: located in, IDA (part of pyramidal layer of CA1; part of dentate gyrus pyramidal layer; part of cerebral cortex; part of Purkinje cell layer of cerebellar cortex) PMID:10583467
- Ptpn5 (protein tyrosine phosphatase, non-receptor type 5): located in, IDA PMID:8331384
- Ptprf (protein tyrosine phosphatase, receptor type, F): located in, IDA PMID:9748473; ISO
- Ptprn: located in, IDA PMID:8641276
- Ptprz1: located in, IDA PMID:8702927
- Pum2: located in, IDA PMID:31606248
- Pvalb: located in, IDA PMID:10526316
- Pycard: located in, IDA PMID:19401709
- Rab1a: is active in, IBA | located in, IDA PMID:8573789
- Rab2a: located in, IDA PMID:8573789
- Rab5a: located in, IDA (part of hippocampal neuron) PMID:8043272; IDA PMID:8043272
- Rab5al1: located in, IDA (part of hippocampal neuron) PMID:8043272; IDA PMID:8043272
- Rab8a: located in, IDA PMID:8408204
- Rap1gap: located in, IDA PMID:20877310
- Rapgef2: located in, IDA PMID:10548487
- Rapgef3: located in, IDA PMID:19883736
- Rapgef4: located in, IDA PMID:19883736
- Rasgrf1: located in, IDA PMID:12538592
- Rbm8a: located in, IDA PMID:15970630
- Reln: located in, IDA PMID:19515914
- Ret: located in, IDA PMID:20877310
- Rgs10: located in, IDA PMID:15593368
- Rgs12 (regulator of G-protein signaling 12): located in, IDA PMID:16819986
- Rheb: located in, IDA PMID:15525761
- Rhoa: located in, IDA PMID:26738857
- Robo1: is active in, IBA | located in, IDA PMID:18986510; IDA PMID:26738857
- Ror2: located in, IDA PMID:25825749
- Rpsa: located in, IDA PMID:15548204
- Rptor: located in, IDA PMID:15525761
- Rrm1: located in, IDA PMID:12834878
- Rtn4: located in, IDA PMID:19386232; ISO
- Scn3a: located in, IDA PMID:16966585
- Scnn1a: located in, IDA PMID:22045317
- Scnn1b: located in, IDA PMID:26297031
- Scnn1g: located in, IDA PMID:26297031
- Sdc2: located in, IDA PMID:10460248
- Sdc3: located in, IDA PMID:9553134
- Serpine2 (serpin family E member 2): located in, IDA PMID:9751132
- Serpinf1: located in, IDA PMID:10411342
- Sh3glb1: located in, IDA PMID:18768694
- Shank2: located in, IDA PMID:10958799
- Shh: located in, IDA PMID:21182949
- Siah2: located in, IDA PMID:11786535
- Sigmar1: located in, IDA PMID:20223280
- Sipa1l1: located in, IDA PMID:12059963
- Slc17a8: located in, IDA PMID:12388773
- Slc18a2: located in, IDA PMID:19457116
- Slc1a1: is active in, ISO | located in, IDA (part of pyramidal neuron; part of CA1 field of hippocampus; part of pyramidal neuron; part of CA2 field of hippocampus; part of pyramidal neuron) PMID:10701825; IDA PMID:9409715; IDA (part of pyramidal neuron) PMID:9542890; ISO
- Slc1a3: located in, IDA (part of retina; part of inner nuclear layer of retina; part of retina; part of outer nuclear layer of retina; part of retina) PMID:26133720; ISO
- Slc1a4: located in, IDA PMID:11675121
- Slc22a4: located in, IDA PMID:21606177
- Slc25a27: located in, IDA PMID:21397696
- Slc31a1: located in, IDA PMID:23123662
- Slc38a1: located in, IDA (part of glutamatergic neuron; part of GABAergic neuron) PMID:12684517
- Slc38a2: located in, IDA PMID:15561425
- Slc6a6 (solute carrier family 6 member 6): located in, IDA PMID:25004465
- Slc7a10: located in, IDA PMID:15026164
- Slc8a1: located in, IDA (part of trigeminal ganglion; part of neuron) PMID:23628073
- Slc8a2: located in, IDA PMID:16914199; IDA (part of dorsal root ganglion; part of sensory neuron of dorsal root ganglion) PMID:21118538; IDA (part of trigeminal ganglion; part of neuron) PMID:23628073
- Slc8a3: located in, IDA PMID:16914199; IDA (part of trigeminal ganglion; part of neuron) PMID:23628073
- Slit2 (slit guidance ligand 2): located in, IDA PMID:26738857
- Smo: located in, IDA PMID:15356205
- Smurf1: located in, IDA PMID:17728459
- Snap25: located in, IDA PMID:10625663
- Snap91: located in, IDA PMID:18842885
- Snca: is active in, IBA | located in, IDA PMID:17275196; ISO
- Sncb: is active in, IBA | located in, IDA PMID:11716559
- Sncg: is active in, IBA | located in, IDA PMID:11716559; IDA PMID:12127102; ISO
- Snph: located in, IDA PMID:10707983
- Sod1: located in, IDA PMID:10640619; ISS; IEA; ISO
- Sorbs2 (sorbin and SH3 domain containing 2): is active in, IBA | located in, IDA PMID:10521485
- Sorl1: located in, IDA PMID:10867025
- Sort1: located in, IDA PMID:12746864
- Sos1: located in, IDA PMID:15728722
- Src: located in, IDA PMID:2462872
- Srcin1: located in, IDA PMID:10625663
- Srd5a1 (steroid 5 alpha-reductase 1): is active in, IBA | located in, IDA PMID:15305365
- Srd5a2: is active in, IBA | located in, IDA PMID:15305365
- Srsf10: located in, IDA PMID:17921860
- Sst: located in, IDA PMID:18598846
- Star: located in, IDA PMID:19730783
- Stau1: located in, IDA PMID:12065664
- Stau2: is active in, IBA | located in, IDA PMID:12140260
- Strn: is active in, IBA | located in, IDA PMID:12610732
- Strn3: is active in, IBA | located in, IDA PMID:12610732
- Sv2a (synaptic vesicle glycoprotein 2a): located in, IDA PMID:27265781
- Syncrip: located in, IDA PMID:15475564
- Syt11: located in, IEA
- Syt4 (synaptotagmin 4): located in, IDA (part of astrocyte) PMID:15197251; IEA; ISO
- Tacr3 (tachykinin receptor 3): located in, IDA PMID:8788251
- Tgfb1: located in, IDA PMID:15214860
- Tgfb3: located in, IDA PMID:15214860
- Th: located in, IDA PMID:21325515
- Tiam1: located in, IDA PMID:11264310
- Timp2: located in, IDA PMID:15901773
- Tnf: located in, IDA PMID:11412877
- Tnfrsf1b: located in, IDA PMID:20715153
- Tph2: located in, IDA PMID:21052985
- Trak2 (trafficking kinesin protein 2): located in, IDA PMID:25653102
- Trpc5: located in, IDA PMID:22764246
- Trpm2: located in, IDA PMID:16651700
- Trpm4: located in, IDA PMID:21848647
- Trpm5: located in, IDA PMID:21848647
- Trpm7: located in, IDA PMID:18395621
- Trpv1: located in, IDA PMID:15857679; IDA PMID:16115206
- Trpv2 (transient receptor potential cation channel, subfamily V, member 2): located in, IDA PMID:16115206
- Tsc2: located in, IDA PMID:15525761
- Txn1: located in, IDA PMID:20620191
- Txn2: located in, IDA PMID:20620191
- Txnrd1: located in, IDA PMID:20620191
- Txnrd2: located in, IDA PMID:20620191
- Ubxn1: located in, IDA PMID:15944415
- Ucn (urocortin): is active in, IBA | located in, IDA PMID:12379245
- Ush2a (usherin): located in, IDA PMID:16434480
- Vgf: located in, IDA PMID:14645472
- Vip: located in, IDA PMID:22108610
- Vps16 (VPS16 core subunit of CORVET and HOPS complexes): located in, IDA PMID:14732470
- Vti1a: located in, IDA (part of hippocampal pyramidal neuron) PMID:10908612; IDA PMID:10908612
- Vti1b: located in, IDA (part of hippocampal pyramidal neuron) PMID:10908612
- Washc5 (WASH complex subunit 5): located in, IDA PMID:25987849
- Whrn: located in, IDA PMID:12641734; IDA PMID:16434480
- Xpc: located in, IDA PMID:24930134
- Xrn1: located in, IDA PMID:25797256
- Ybx1 (Y box binding protein 1): located in, IDA PMID:14559349
- Ykt6 (YKT6 vesicular SNARE protein): located in, IDA PMID:12589064
- Zfp804a: located in, IDA (part of cerebral cortex neuron) PMID:27837918; IEA; ISO

Genes annotated directly: located in, ISO (107):
Agfg1 Alcam Ang Apob Arhgef2 Arhgef7 Asic2 Atp1a3 Atxn10 Boc C4a C4b Cacna1d Calb2 Camk2d Cdc42 Chat Cnnm1 Cntn2 Cpne5 Creb3 Crmp1 Cygb Dctn1 Dennd1a
Efhc1 Epha5 Fabp7 Gabra2 Gdpd5 Gphn Grin3b Gsk3b Gtf2i Hcfc1 Hsp90ab1 Ighmbp2 Igsf9b Il6st Kif5a Kncn Kremen1 LOC134483117 LOC134483124 LOC134483125 LOC134483147 LOC134483148 LOC134483149 LOC134483161 LOC134483171
LOC134483182 LOC134483184 LOC134483213 LOC134483217 LOC134483230 LOC134483254 LOC134483256 LOC134483257 LOC134483481 LOC134483489 LOC134483490 LOC134483577 LOC134483586 LOC134483598 LOC134483601 Mbp Mir107 Myh10 Myo6 Nrsn2 P2rx7 Pmm1 Polr2m Ppp2r1a Prkca
Psd2 Psen2 Ptprk Pura Rara Rbfox3 Rin1 Rtn1 Scn1a Scn8a Shroom2 Slc3a2 Slc5a7 Slc6a1 Snx18 Syt7 Tac1 Tanc1 Tmem50a Tmprss5 Tnk2 Tnn Ttbk1 Tubb4a Tubb4b
Tubb5 Tubb6 Uchl1 Ulk1 Zc4h2 Zfp385a Zpr1

Genes annotated directly: located in, ISS; IEA; ISO (4):
- Elovl5 (ELOVL fatty acid elongase 5)
- Rack1 (receptor for activated C kinase 1)
- Slc38a7 (solute carrier family 38, member 7)
- Slc4a10 (solute carrier family 4 member 10)

Genes annotated directly: located in, IEA; ISO (44):
- Adam21 (ADAM metallopeptidase domain 21)
- Ascl1 (achaete-scute family bHLH transcription factor 1)
- Atp13a2 (ATPase cation transporting 13A2)
- Atp1a2 (ATPase Na+/K+ transporting subunit alpha 2)
- Atp7a (ATPase copper transporting alpha)
- Calb1 (calbindin 1)
- Dner (delta/notch-like EGF repeat containing)
- Dpysl5 (dihydropyrimidinase-like 5)
- Eno2 (enolase 2)
- Frmd7 (FERM domain containing 7)
- Fzd3 (frizzled class receptor 3)
- Gna12 (G protein subunit alpha 12)
- Grik2 (glutamate ionotropic receptor kainate type subunit 2)
- Grin3a (glutamate ionotropic receptor NMDA type subunit 3A)
- Hdac1 (histone deacetylase 1)
- Iapp (islet amyloid polypeptide)
- Inpp5f (inositol polyphosphate-5-phosphatase F)
- Kif5c (kinesin family member 5C)
- Klhl1 (kelch-like family member 1)
- Mapk8ip2 (mitogen-activated protein kinase 8 interacting protein 2)
- Mme (membrane metallo-endopeptidase)
- Mul1 (mitochondrial E3 ubiquitin protein ligase 1)
- Myo10 (myosin X)
- Neurog1 (neurogenin 1)
- Pmm2 (phosphomannomutase 2)
- Psen1 (presenilin 1)
- Rab17 (RAB17, member RAS oncogene family)
- Rac3 (Rac family small GTPase 3)
- Rin3 (Ras and Rab interactor 3)
- S100a5 (S100 calcium binding protein A5)
- S100b (S100 calcium binding protein B)
- Sez6l2 (seizure related 6 homolog like 2)
- Skor1 (SKI family transcriptional corepressor 1)
- Slc22a3 (solute carrier family 22 member 3)
- Slc6a3 (solute carrier family 6 member 3)
- Snap47 (synaptosome associated protein 47)
- Sptbn4 (spectrin, beta, non-erythrocytic 4)
- Srr (serine racemase)
- Syt5 (synaptotagmin 5)
- Tbx21 (T-box transcription factor 21)
- Tmprss3 (transmembrane serine protease 3)
- Tubb3 (tubulin, beta 3 class III)
- Ubb (ubiquitin B)
- Vps35 (VPS35 retromer complex component)

Genes annotated directly: is active in, IBA | located in, IEA; ISO (10):
- Map1s (microtubule-associated protein 1S)
- Slc12a2 (solute carrier family 12 member 2)
- Nrsn1 (neurensin 1)
- Kndc1 (kinase non-catalytic C-lobe domain containing 1)
- Pjvk (pejvakin)
- Ermn (ermin)
- Sez6 (seizure related 6 homolog)
- Sez6l (seizure related 6 homolog like)
- Gal (galanin and GMAP prepropeptide)
- Slc12a5 (solute carrier family 12 member 5)

Genes annotated directly: is active in, IBA (9):
Brinp1, Cd200l1, Hmcn1, Hspg2, Napepld, Pnoc, Rab1b, Rufy3, Sarm1

Genes annotated directly: is active in, ISO (4):
Cfh Kcnq1 Vps13a Scn11a

Genes annotated directly: is active in, IBA | located in, ISO (4):
Klhl14, Ppp1r1b, Cobl, Cacna1e

Genes annotated directly: located in, ISS; ISO (10):
Dab2ip, Fbxo31, Glra1, Hpn, Olfm1, Rtn4r, Serpini1, Stmn2, Tgfb2, Unc5c

Further genes annotated to more specific terms (159):
Adam11, Adcy1, Adcy8, Adcyap1, Adrb2, Aif1, App, Aqp1, Arpc2, Astn1, Astn2, Atoh7, Atp2b1, Aurka, Azin2, Bglap, Brd1, Btd, C9orf72, Cacna1h, Cadm2, Camk2b, Cd22, Chrna10, Ckap5,
Ckmt1, Clcn2, Clu, Cnga2, Cnga4, Cntnap3, Cpne6, Crhbp, Cryab, Csf1r, Ctnnd2, Ctsl, Cx3cr1, Cyp11a1, Dbnl, Ddn, Dhx36, Dip2b, Dmwd, Drd2, Drp2, Efna2, Endog, Epha4, Epm2a,
Ercc8, Esr1, Fchsd1, Flrt1, Fyn, Fzd5, G3bp1, Gabbr2, Gabra5, Gabra6, Gap43, Ghrh, Gigyf2, Glra3, Glra4, Glrb, Glul, Gnrh1, Got2, Grik3, Hdac6, Hpca, Hspb1, Htr5a, Ifng,
Il6r, Itga1, Itga8, Kcna2, Kcnc3, Kcne3, Kcnj6, Kcnk1, Klhl24, Kng2, Ldc1, Lrit3, Luzp1, Lypd6, Map2k1, Map2k4, Mapk1, Mapk10, Mapk8, Mapk9, Mcam, Mgat5, Napa, Nav2, Ndel1,
Nefm, Nell2, Neurl1, Ngb, Ngfr, Nos1, Npff, Nppa, Npy, Nsmf, Ntsr2, Nucb2, Opn4, Oprm1, Pals1, Pcmt1, Pcsk5, Pde11a, Pde9a, Pdpk1, Pgr, Piezo2, Prkcz, Ptprs, Rcvrn,
Reg1a, Resp18, Rgs7bp, Rgs8, Rnf112, Rogdi, Rtn4rl1, Rtn4rl2, Scn1b, Sema4f, Septin14, Septin4, Shtn1, Sirt2, Slc18a3, Slc2a3, Slc4a8, Slc6a2, Smn1, Sorcs2, Syap1, Synpo, Tbc1d24, Thy1, Tiam2,
Tmem100, Tmem266, Tmprss11c, Top1, Tpx2, Ttll7, Ubxn2a, Unc5a, Wdfy3

GO term: neuronal cell body
The portion of a neuron that includes the nucleus, but excludes cell projections such as axons and dendrites.
Identifier: GO:0043025
Synonyms: neuron cell body; neuronal cell soma
Parent terms: is a cell body; part of somatodendritic compartment
Child terms with annotated genes: neuronal cell body membrane (37); axon hillock (10); perikaryon (232); apical pole of neuron (1)
